Bacillus phage PZA: curated Gene Ontology annotations
Source: UniProt-GOA
Evidence codes: ISS sequence or structural similarity

ATP hydrolysis activity (molecular function, GO:0016887)
- 16 (DNA packaging protein): enables, ISS

DNA polymerase activity (molecular function, GO:0034061)
- 2 (DNA polymerase): enables, ISS

host cell membrane (cellular component, GO:0033644)
- 1C (DNA replication protein 1): located in, ISS

host cell plasma membrane (cellular component, GO:0020002)
- 16.7 (DNA replication protein 16.7): located in, ISS
- 14 (Antiholin): located in, ISS
